# 18322470-Table6

Organism: Homo sapiens
Source: Harmonizome dataset GeneSigDB Published Gene Signatures
Set type: PubMedID
Association: gene-PubMedID associations by PubMedID of publication reporting gene signature
Measurement: association by data aggregation

Genes (7):
- CCND1 (cyclin D1)
- CCND2 (cyclin D2)
- CCNE2 (cyclin E2)
- NPAT (nuclear protein, coactivator of histone transcription)
- PHB1 (prohibitin 1)
- RBL2 (RB transcriptional corepressor like 2)
- TFDP1 (transcription factor Dp-1)

Study: PMID:18322470
Link: http://genesigdb.org/genesigdb/signaturedetail.jsp?signatureId=18322470-Table6
